Relations of Homo sapiens AR in curated interaction databases, through Pathway Commons (part 1 of 2)

AR interacts with AAAS (BioGRID) [PMID 32814769]; AATF (BioGRID) [PMID 23146908]; ABCD3 (BioGRID) [PMID 32814769]; ABL1 (IntAct/BioGRID) [PMID 24728074]; ABL2 (IntAct/BioGRID) [PMID 24728074]; ACIN1 (BioGRID) [PMID 35785414]; ACLY (BioGRID) [PMID 35785414]; ACSL3 (BioGRID) [PMID 32814769]; ACTB (IntAct/BioGRID) [PMID 17353003]; ACTL6A (IntAct/BioGRID) [PMID 33640491, 34585037, 35785414]; ACTN4 (BioGRID) [PMID 32814769]; ACTR2 (BioGRID) [PMID 32814769]; ACTR3 (BioGRID) [PMID 32814769]; ACY1 (BioGRID) [PMID 32814769]; ADAM10 (IntAct) [PMID 17727679]; ADAR (BioGRID) [PMID 35785414]; ADNP (BioGRID) [PMID 35785414]; AFF4 (IntAct/BioGRID) [PMID 33640491]; AHCYL1 (BioGRID) [PMID 32814769]; AHDC1 (IntAct/BioGRID) [PMID 33640491]; AHR (BioGRID/HPRD) [PMID 17392787, 19815066, 25908644]; AKT1 (BIND/BioGRID/HPRD) [PMID 11404460, 12621049, 18332867, 28708672]; AKT1S1 (BIND) [PMID 16137620]; ALDH16A1 (BioGRID) [PMID 32814769]; ANLN (IntAct/BioGRID) [PMID 33640491].
AR interacts with AP1M2 (BioGRID) [PMID 32814769]; AP5B1 (BioGRID) [PMID 32814769]; APOL2 (HPRD) [PMID 15107424]; APPBP2 (BioGRID/HPRD) [PMID 14729952]; APPL1 (BioGRID) [PMID 12621049]; APRT (BioGRID) [PMID 32814769]; ARID1A (IntAct/BioGRID) [PMID 28611094, 33640491, 34585037, 35785414]; ARID1B (IntAct/BioGRID) [PMID 28611094, 33640491, 34585037, 35785414]; ARID2 (BioGRID) [PMID 35785414]; ARID3B (IntAct/BioGRID) [PMID 28611094, 33640491]; ARID5A (IntAct/BioGRID) [PMID 15941852]; ARID5B (IntAct/BioGRID) [PMID 28611094, 33640491, 35785414]; ARNT (BioGRID) [PMID 19815066, 35785414]; ARPC1A (BioGRID) [PMID 32814769]; ASH2L (IntAct/DIP/BioGRID) [PMID 22722839, 33640491]; ASNS (BioGRID) [PMID 32814769]; ASXL1 (IntAct/DIP/BioGRID) [PMID 22722839]; ATF2 (BIND/IntAct/BioGRID/HPRD) [PMID 9920921, 11518798, 15546613, 33640491]; ATN1 (IntAct/BioGRID) [PMID 33640491]; ATP5F1A (BioGRID) [PMID 32814769]; ATP5F1B (BioGRID) [PMID 32814769]; ATP6V1A (BioGRID) [PMID 32814769]; ATRX (BioGRID) [PMID 35785414]; ATXN1 (IntAct/BioGRID) [PMID 33640491]; ATXN1L (IntAct/BioGRID) [PMID 33640491].
AR interacts with AURKB (BioGRID) [PMID 32814769]; BAG1 (DIP/BioGRID/HPRD) [PMID 9565586, 11278763, 14517289]; BAG6 (BioGRID) [PMID 32814769]; BAP1 (IntAct/BioGRID) [PMID 33640491]; BAX (BIND) [PMID 16137620]; BBC3 (BIND) [PMID 16137620]; BCL2L11 (HPRD) [PMID 10961928]; BCL6 (IntAct/BioGRID) [PMID 33640491]; BCL7A (BioGRID) [PMID 33640491]; BCL7B (BioGRID) [PMID 33640491]; BCL7C (BioGRID) [PMID 33640491]; BCL9 (IntAct/BioGRID) [PMID 33640491]; BCL9L (IntAct/BioGRID) [PMID 33640491]; BCOR (IntAct/BioGRID) [PMID 28611094, 31925334, 33640491, 35785414]; BECN1 (IntAct/BioGRID) [PMID 28445460]; BLK (IntAct/BioGRID) [PMID 24728074]; BLNK (IntAct/BioGRID) [PMID 24728074]; BLVRB (BIND) [PMID 16137620]; BMI1 (BioGRID) [PMID 24457600, 29402932]; BRAT1 (BioGRID) [PMID 32814769]; BRCA1 (DIP/BioGRID/HPRD) [PMID 11016951, 11085509]; BRD2 (IntAct/DIP/BioGRID) [PMID 24759320, 28805820]; BRD3 (IntAct/DIP/BioGRID) [PMID 24759320, 28805820]; BRD4 (IntAct/DIP/BioGRID) [PMID 24759320, 28805820, 33640491]; BRD7 (BioGRID) [PMID 33640491].
AR interacts with BRD8 (IntAct/BioGRID) [PMID 33640491]; BRMS1 (IntAct/BioGRID) [PMID 33640491]; BTG2 (IntAct) [PMID 21172304]; BTK (IntAct/BioGRID) [PMID 24728074]; C16orf87 (IntAct/BioGRID) [PMID 33640491]; CACUL1 (BioGRID) [PMID 27085459]; CALM1 (BioGRID/HPRD) [PMID 14695896, 32814769, 35785414]; CALM2 (BioGRID/HPRD) [PMID 14695896, 32814769, 35785414]; CALM3 (BioGRID/HPRD) [PMID 14695896, 32814769, 35785414]; CALR (BioGRID/HPRD) [PMID 8107809, 19150386]; CAND1 (BioGRID) [PMID 32814769]; CAPZA1 (BioGRID) [PMID 32814769]; CAPZA2 (BioGRID) [PMID 32814769]; CAPZB (BioGRID) [PMID 32814769]; CASP1 (BIND/HPRD) [PMID 9535906]; CASP3 (BIND/HPRD) [PMID 9535906]; CASP7 (BIND/HPRD) [PMID 9535906]; CASP8 (BIND/IntAct/HPRD) [PMID 9535906, 17170703]; CASZ1 (BioGRID) [PMID 33640491, 35785414]; CAV1 (BIND/DIP/BioGRID/HPRD) [PMID 11278309, 14645548]; CBX1 (BioGRID) [PMID 34585037]; CBX5 (BioGRID) [PMID 33640491, 34585037]; CCAR1 (BioGRID) [PMID 35785414]; CCAR2 (BioGRID) [PMID 29249800]; CCDC51 (BioGRID) [PMID 32814769].
AR interacts with CCND1 (IntAct/DIP/BioGRID/HPRD) [PMID 10344732, 11328859, 15539430, 15558026, 16461912]; CCNE1 (BioGRID/HPRD) [PMID 10953010]; CCNH (DIP/BioGRID/HPRD) [PMID 10734072]; CCNK (BioGRID) [PMID 33640491]; CCNT1 (IntAct/BioGRID) [PMID 33640491]; CCT4 (BioGRID) [PMID 32814769]; CCT6A (BioGRID) [PMID 32814769]; CD209 (BIND) [PMID 16137620]; CDC25A (HPRD) [PMID 19013180]; CDC25B (BioGRID/HPRD) [PMID 11689696, 12569365, 15193457]; CDC27 (BioGRID) [PMID 27312068]; CDC37 (BioGRID/HPRD) [PMID 11085988]; CDC42BPA (BioGRID) [PMID 32814769]; CDC42BPG (BioGRID) [PMID 32814769]; CDC42EP5 (BIND) [PMID 16137620]; CDC5L (BioGRID) [PMID 35785414]; CDC73 (IntAct/BioGRID) [PMID 33640491]; CDCA2 (IntAct/BioGRID) [PMID 33640491]; CDK1 (BioGRID/HPRD) [PMID 12569365, 32814769]; CDK6 (IntAct/BioGRID/HPRD) [PMID 15790678, 25241761]; CDK7 (DIP/BioGRID/HPRD) [PMID 10734072, 21157430]; CDK8 (IntAct/BioGRID) [PMID 33640491]; CDK9 (BioGRID/HPRD) [PMID 11266437]; CDKN2A (BioGRID) [PMID 23449888]; CEBPA (BioGRID) [PMID 9817600, 16455820].
AR interacts with CEBPB (BioGRID) [PMID 9817600]; CEP131 (BioGRID) [PMID 32814769]; CGN (BioGRID) [PMID 32814769]; CHAMP1 (IntAct/BioGRID) [PMID 33640491, 35785414]; CHD3 (BioGRID) [PMID 33640491]; CHD4 (BioGRID) [PMID 33640491, 34585037, 35785414]; CHD7 (IntAct/BioGRID) [PMID 28611094, 33640491]; CHD8 (BioGRID) [PMID 20308527, 33640491]; CHERP (IntAct/BioGRID) [PMID 33640491]; CIC (IntAct/BioGRID) [PMID 33640491]; CKB (BioGRID) [PMID 32814769]; CLP1 (IntAct/BioGRID) [PMID 33640491]; CLTC (BioGRID) [PMID 32814769]; CMBL (BioGRID) [PMID 35785414]; CNBP (BioGRID) [PMID 28611094]; CNDP2 (BioGRID) [PMID 32814769]; CNOT3 (BIND) [PMID 16137620]; COPS2 (BioGRID) [PMID 17356171]; COX5B (BioGRID/HPRD) [PMID 11719263]; CPNE3 (BioGRID) [PMID 35785414]; CPSF1 (BioGRID) [PMID 35785414]; CPSF4 (BioGRID) [PMID 33640491]; CPSF6 (IntAct/BioGRID) [PMID 33640491]; CPSF7 (BioGRID) [PMID 32814769, 33640491, 35785414]; CREB1 (BioGRID) [PMID 15691881, 33640491].
AR interacts with CREBBP (IntAct/BioGRID/HPRD) [PMID 9482849, 9822653, 12810069, 15691881, 20541699, 33640491 and 1 more]; CRK (IntAct/BioGRID) [PMID 24728074]; CRNKL1 (BioGRID) [PMID 35785414]; CSE1L (BioGRID) [PMID 32814769, 35785414]; CSNK1A1 (BioGRID) [PMID 35785414]; CSNK2A1 (BioGRID) [PMID 32814769, 33640491]; CSNK2B (IntAct/BioGRID) [PMID 33640491]; CSTF3 (BioGRID) [PMID 35785414]; CTBP1 (BioGRID) [PMID 34585037, 35785414]; CTBP2 (BioGRID) [PMID 34585037]; CTCF (BIND) [PMID 15669143]; CTDSP2 (IntAct/HPRD) [PMID 16724108]; CTNNA1 (BioGRID) [PMID 32814769]; CTNNB1 (IntAct/DIP/BioGRID/HPRD) [PMID 10987273, 11792709, 11916967, 12588987, 12799378, 12944908 and 9 more]; CTNNBIP1 (IntAct) [PMID 21885566]; CTR9 (IntAct/BioGRID) [PMID 33640491]; CUL2 (BioGRID) [PMID 23961993]; CUL4B (HPRD) [PMID 17392787]; CUX1 (BioGRID) [PMID 33640491]; CYFIP1 (BioGRID) [PMID 32814769]; CYTH2 (BIND) [PMID 16137620]; DAP3 (BioGRID/HPRD) [PMID 10903152]; DAPK3 (BioGRID) [PMID 18084323, 23146908]; DAXX (IntAct/BioGRID/HPRD) [PMID 15350595, 15572661, 27671201, 32694250]; DAZAP1 (BioGRID) [PMID 35785414].
AR interacts with DCAF6 (BioGRID/HPRD) [PMID 15784617, 28212551, 36688959]; DCAF7 (BioGRID) [PMID 35785414]; DCC (BioGRID) [PMID 12864730]; DDB2 (BioGRID) [PMID 22846800, 28212551]; DDC (IntAct/HPRD) [PMID 12864730]; DDX1 (BioGRID) [PMID 35785414]; DDX17 (BioGRID) [PMID 35785414]; DDX19A (BioGRID) [PMID 28611094]; DDX23 (BioGRID) [PMID 35785414]; DDX3X (BioGRID) [PMID 32814769]; DDX42 (IntAct/BioGRID) [PMID 33640491, 35785414]; DDX46 (BioGRID) [PMID 35785414]; DDX5 (BioGRID) [PMID 18829551, 35785414]; DENND5A (BioGRID) [PMID 19762545]; DHFR (BioGRID) [PMID 32814769]; DHX15 (BioGRID) [PMID 32814769, 35785414]; DHX9 (BioGRID) [PMID 32814769, 35785414]; DIDO1 (BioGRID) [PMID 35785414]; DMAP1 (IntAct/BioGRID) [PMID 33640491]; DNAJA1 (BioGRID) [PMID 35785414]; DNAJC7 (BioGRID) [PMID 20661446]; DNTTIP1 (IntAct/BioGRID) [PMID 33640491]; DOT1L (BioGRID) [PMID 32814769]; DPF1 (IntAct/BioGRID) [PMID 28611094, 33640491]; DPF2 (IntAct/BioGRID) [PMID 28611094, 33640491, 34585037, 35785414].
AR interacts with DPH1 (BioGRID) [PMID 32814769]; DPP9 (BIND) [PMID 16137620]; DPY30 (BioGRID) [PMID 32814769, 33640491]; DSG2 (BioGRID) [PMID 32814769]; DSP (BioGRID) [PMID 32814769]; DTX3L (BioGRID) [PMID 34264286]; DYNC1H1 (BioGRID) [PMID 32814769]; E2F1 (BIND/BioGRID) [PMID 11799066, 11799067, 22508987]; E2F2 (BIND) [PMID 11799066]; E2F3 (BIND) [PMID 11799066]; E2F4 (BIND/BioGRID) [PMID 11799066, 11799067, 15525513, 15782160, 22508987]; ECPAS (BioGRID) [PMID 35785414]; EED (BioGRID) [PMID 24457600, 30628724]; EEF2 (BioGRID) [PMID 32814769]; EFCAB6 (BioGRID/HPRD) [PMID 12612053]; EFTUD2 (BioGRID) [PMID 32814769, 35785414]; EGFR (BioGRID/HPRD) [PMID 12534934, 15288768, 15305378, 18358509]; EHMT2 (BioGRID) [PMID 33640491]; EIF2S1 (BioGRID) [PMID 32814769]; EIF3I (BioGRID) [PMID 32814769]; EIF4A1 (BioGRID) [PMID 32814769]; ELAVL1 (BioGRID) [PMID 35785414]; ELF2 (IntAct/BioGRID) [PMID 33640491]; ELF3 (BioGRID) [PMID 23435425]; EMSY (IntAct/BioGRID) [PMID 33640491].
AR interacts with ENO1 (BioGRID) [PMID 32814769]; EP300 (IntAct/BioGRID/HPRD) [PMID 10779504, 18487222, 23172223, 23518348, 24480624, 27903893 and 4 more]; EP400 (IntAct/BioGRID) [PMID 33640491]; EPC1 (BioGRID) [PMID 33640491]; EPM2AIP1 (BioGRID) [PMID 35785414]; EPPK1 (BioGRID) [PMID 32814769]; ERCC1 (BIND) [PMID 16137620]; ERCC2 (BIND/BioGRID) [PMID 10734072, 16137620, 21157430]; ERCC3 (IntAct/BioGRID) [PMID 10734072, 21157430]; ERG (IntAct/DIP/BioGRID) [PMID 20478527, 22531786, 22722839, 35785414]; ESD (BioGRID) [PMID 35785414]; ESR1 (HPRD) [PMID 11000528, 11032808, 12389206]; ETS1 (IntAct/BioGRID) [PMID 17721441, 25241761]; ETV3 (IntAct/BioGRID) [PMID 33640491]; ETV5 (BioGRID/HPRD) [PMID 8798622, 11509567]; EXOSC10 (BioGRID) [PMID 33640491]; EXPH5 (BioGRID) [PMID 32814769]; EZH2 (IntAct/BioGRID) [PMID 22531786, 24457600, 27728805, 30628724]; FADS2 (BioGRID) [PMID 32814769]; FAF2 (BioGRID) [PMID 32814769]; FAM13A (HPRD) [PMID 12415108, 15466214]; FAM83D (BioGRID) [PMID 32814769]; FANCG (BioGRID) [PMID 32814769]; FARSA (BioGRID) [PMID 32814769]; FBRS (IntAct/BioGRID) [PMID 33640491].
AR interacts with FEN1 (BioGRID) [PMID 35785414]; FES (IntAct/BioGRID) [PMID 24728074]; FGF8 (BIND) [PMID 12140757]; FGR (IntAct/BioGRID) [PMID 24728074]; FHL2 (IntAct/BioGRID/HPRD) [PMID 10654935, 12466281, 17192406]; FKBP4 (IntAct/DIP/BioGRID) [PMID 15831525, 17142810, 20661446, 21730179, 35785414]; FKBP5 (BioGRID) [PMID 20048054, 20661446, 28363942, 35785414]; FLII (BioGRID) [PMID 32814769]; FLNA (DIP/BioGRID/HPRD) [PMID 11043577, 12682292]; FLOT1 (BioGRID) [PMID 32814769]; FLOT2 (BioGRID) [PMID 32814769]; FN1 (BioGRID) [PMID 32814769]; FOLH1 (BioGRID) [PMID 32814769]; FOSB (BIND) [PMID 16137620]; FOSL2 (IntAct/BioGRID) [PMID 33640491]; FOXA1 (IntAct/DIP/BioGRID/HPRD) [PMID 12750453, 22722839, 23260764, 25552417, 33640491, 34585037 and 1 more]; FOXG1 (BioGRID) [PMID 17482455]; FOXH1 (IntAct) [PMID 16120611]; FOXK1 (BioGRID) [PMID 33640491]; FOXO1 (IntAct/BioGRID/HPRD) [PMID 12482965, 17202144]; FOXO3 (IntAct) [PMID 18687691]; FOXP1 (IntAct/BioGRID) [PMID 33640491]; FOXP4 (IntAct/BioGRID) [PMID 33640491]; FUBP1 (BioGRID) [PMID 35785414]; FUBP3 (BioGRID) [PMID 35785414].
AR interacts with FUS (IntAct) [PMID 27731383]; FUT3 (BIND) [PMID 16137620]; FXR1 (BioGRID) [PMID 32814769]; FZR1 (BioGRID) [PMID 27312068]; G3BP1 (BioGRID) [PMID 32814769]; GADD45GIP1 (BioGRID) [PMID 17885209]; GAK (IntAct/HPRD) [PMID 12864730, 16161052]; GAPDH (BioGRID/HPRD) [PMID 8872471, 32814769]; GATAD1 (IntAct/BioGRID) [PMID 33640491]; GATAD2B (BioGRID) [PMID 35785414]; GBE1 (BioGRID) [PMID 35785414]; GCN1 (BioGRID) [PMID 32814769]; GDF15 (BIND/BioGRID) [PMID 16137620, 32814769]; GDI1 (BioGRID) [PMID 32814769]; GIPC1 (BIND) [PMID 16137620]; GLI2 (BioGRID) [PMID 29429990]; GLI3 (BioGRID) [PMID 29429990]; GLUL (BioGRID) [PMID 32814769]; GMPS (BioGRID) [PMID 35785414]; GNAI1 (BioGRID) [PMID 32814769]; GNAI3 (BioGRID) [PMID 32814769]; GNAS (BioGRID) [PMID 32814769]; GNB1 (BioGRID) [PMID 32814769]; GNB2 (BioGRID) [PMID 32814769]; GNL3 (BioGRID) [PMID 35785414].
AR interacts with GPI (BIND) [PMID 16137620]; GPS2 (IntAct/BioGRID) [PMID 33640491]; GRAP2 (IntAct/BioGRID) [PMID 24728074]; GRB2 (IntAct/BioGRID) [PMID 24728074]; GRB7 (IntAct/BioGRID) [PMID 24728074]; GRHL1 (IntAct/BioGRID) [PMID 33640491]; GRHL2 (IntAct/BioGRID) [PMID 33640491, 35785414]; GRIP1 (BioGRID/HPRD) [PMID 10607837]; GRSF1 (BioGRID) [PMID 32814769]; GSE1 (IntAct/BioGRID) [PMID 28611094, 33640491, 34585037, 35785414]; GSK3A (BioGRID) [PMID 15361837]; GSK3B (BioGRID/HPRD) [PMID 14985354, 15178691]; GSN (BIND/IntAct/DIP/BioGRID/HPRD) [PMID 12941811, 15604093, 19574450, 22116683]; GTF2F1 (IntAct/DIP/BioGRID/HPRD) [PMID 9238003, 20541699]; GTF2F2 (BioGRID/HPRD) [PMID 9238003]; GTF2H1 (BioGRID/HPRD) [PMID 10734072]; GTF2H2 (BioGRID) [PMID 10734072, 21157430, 32814769]; GTF2H2C (BioGRID) [PMID 32814769]; GTF2H2C_2 (BioGRID) [PMID 32814769]; GTF2H3 (BioGRID) [PMID 10734072, 21157430]; GTF2I (BioGRID) [PMID 35785414]; GTF3C4 (BioGRID) [PMID 33640491, 35785414]; H2AJ (BioGRID) [PMID 32814769]; H2BC10 (BioGRID) [PMID 32814769]; H2BC4 (BioGRID) [PMID 32814769].
AR interacts with H2BC6 (BioGRID) [PMID 32814769]; H2BC7 (BioGRID) [PMID 32814769]; H2BC8 (BioGRID) [PMID 32814769]; H3-3A (BIND/BioGRID) [PMID 15669143, 32814769]; H3-3B (BIND/BioGRID) [PMID 15669143, 32814769]; H4C1 (BioGRID) [PMID 32814769]; H4C11 (BioGRID) [PMID 32814769]; H4C12 (BioGRID) [PMID 32814769]; H4C13 (BioGRID) [PMID 32814769]; H4C14 (BioGRID) [PMID 32814769]; H4C15 (BioGRID) [PMID 32814769]; H4C16 (BioGRID) [PMID 32814769]; H4C2 (BioGRID) [PMID 32814769]; H4C3 (BioGRID) [PMID 32814769]; H4C4 (BioGRID) [PMID 32814769]; H4C5 (BioGRID) [PMID 32814769]; H4C6 (BioGRID) [PMID 32814769]; H4C8 (BioGRID) [PMID 32814769]; H4C9 (BioGRID) [PMID 32814769]; HAX1 (BioGRID) [PMID 32814769]; HCFC1 (BioGRID) [PMID 33640491, 35785414]; HCK (IntAct/BioGRID) [PMID 24728074]; HDAC1 (IntAct/BioGRID/HPRD) [PMID 11994312, 12612053, 15640443, 15835920, 22531786, 26468294 and 2 more]; HDAC2 (IntAct/BioGRID) [PMID 22531786, 34585037, 35785414]; HDAC3 (IntAct/BioGRID) [PMID 12943985, 16469706, 33640491].
AR interacts with HDAC4 (IntAct/BioGRID) [PMID 12943985, 21242980]; HDAC7 (BioGRID) [PMID 16860317]; HECTD4 (BioGRID) [PMID 32814769]; HEXIM1 (IntAct/BioGRID) [PMID 33640491]; HIF1A (IntAct/BioGRID/HPRD) [PMID 17426252, 22865883]; HIPK2 (BioGRID) [PMID 35785414]; HIPK3 (HPRD) [PMID 9725910]; HIRA (BioGRID) [PMID 33640491]; HIVEP1 (IntAct/BioGRID) [PMID 33640491]; HMG20B (IntAct/BioGRID) [PMID 33640491]; HMGB1 (BioGRID/HPRD) [PMID 9671457]; HMGB2 (BioGRID) [PMID 9671457]; HNF4A (BioGRID) [PMID 12944908]; HNRNPA0 (BioGRID) [PMID 35785414]; HNRNPAB (BioGRID) [PMID 35785414]; HNRNPD (BioGRID) [PMID 35785414]; HNRNPF (BioGRID) [PMID 35785414]; HNRNPH1 (BioGRID) [PMID 32814769]; HNRNPH2 (BioGRID) [PMID 35785414]; HNRNPH3 (BioGRID) [PMID 32814769]; HNRNPL (BioGRID) [PMID 28611215, 35785414]; HNRNPM (BioGRID) [PMID 32814769, 35785414]; HNRNPR (BioGRID) [PMID 35785414]; HNRNPU (BioGRID) [PMID 32814769]; HNRNPUL1 (BioGRID) [PMID 35785414].
AR interacts with HNRNPUL2 (BioGRID) [PMID 35785414]; HOTAIR (BioGRID) [PMID 26411689]; HOXA13 (BioGRID) [PMID 35785414]; HOXB13 (BioGRID) [PMID 35785414]; HPS6 (BioGRID) [PMID 32814769]; HRNR (BioGRID) [PMID 32814769]; HSH2D (IntAct/BioGRID) [PMID 24728074]; HSP90AA1 (IntAct/DIP/BioGRID/HPRD) [PMID 1525041, 1540595, 15640154, 17353003, 17974989, 19706771 and 10 more]; HSP90AB1 (IntAct/DIP/BioGRID) [PMID 21730179, 32206096]; HSPA1A (BioGRID) [PMID 1540595, 20048054]; HSPA1B (BioGRID) [PMID 1540595, 20048054]; HSPA4 (BioGRID) [PMID 14517289, 30446660]; HSPA5 (BioGRID) [PMID 15640154, 32206096, 32814769]; HSPA7 (BioGRID) [PMID 1540595, 20048054]; HSPA8 (BioGRID) [PMID 15640154, 32206096]; HSPA9 (BioGRID) [PMID 32814769]; HSPB1 (BioGRID) [PMID 17974989, 32814769]; HSPB2 (BioGRID) [PMID 17974989]; HSPD1 (BioGRID) [PMID 32814769]; HUWE1 (BioGRID) [PMID 32814769]; IARS1 (HPRD) [PMID 10669760]; ICAM1 (BIND) [PMID 16137620]; IDE (BioGRID/HPRD) [PMID 8051160]; IER2 (BIND) [PMID 16137620]; IFI16 (IntAct/BioGRID/HPRD) [PMID 16494870].
AR interacts with IK (BioGRID) [PMID 33640491]; IL11 (BIND) [PMID 16137620]; IL6ST (BioGRID/HPRD) [PMID 15129430]; ILF2 (BioGRID) [PMID 32814769]; ING1 (IntAct/BioGRID) [PMID 33640491]; ING2 (BioGRID) [PMID 33640491]; INPPL1 (IntAct/BioGRID) [PMID 24728074]; INSR (BIND) [PMID 16137620]; INTS12 (BioGRID) [PMID 33640491]; INTS13 (BioGRID) [PMID 33640491]; INTS4 (BioGRID) [PMID 33640491]; IPO4 (BioGRID) [PMID 32814769]; IRF2BP2 (IntAct/BioGRID) [PMID 33640491, 34585037]; IRF2BPL (BioGRID) [PMID 34585037, 35785414]; ITPRID2 (BioGRID) [PMID 32814769]; JMJD1C (IntAct/BioGRID/HPRD) [PMID 17353003, 28611094, 33640491]; JUN (BIND/IntAct/DIP/BioGRID/HPRD) [PMID 8798722, 9211894, 9591784, 11518798, 15546613, 33640491]; JUNB (BIND) [PMID 16137620]; JUND (BIND/IntAct) [PMID 16137620, 24647988]; JUP (BioGRID) [PMID 32814769]; KANSL3 (IntAct/BioGRID) [PMID 33640491]; KARS1 (BioGRID) [PMID 28611094]; KAT2B (BioGRID/HPRD) [PMID 10779504, 11328859]; KAT5 (IntAct/DIP/BioGRID/HPRD) [PMID 10364196, 11591700, 11994312]; KAT7 (IntAct/BioGRID/HPRD) [PMID 10930412].
AR interacts with KCNJ14 (BIND) [PMID 16137620]; KDM1A (BIND/IntAct/DIP/BioGRID/HPRD) [PMID 16079795, 17277772, 20228790, 27085459, 28611094, 33640491 and 2 more]; KDM2B (IntAct/BioGRID) [PMID 33640491]; KDM3A (BioGRID) [PMID 16603237]; KDM3B (IntAct/BioGRID) [PMID 33640491, 35785414]; KDM4A (BioGRID) [PMID 17555712]; KDM4D (BioGRID) [PMID 17555712]; KDM5B (BioGRID) [PMID 18048344]; KDM5D (IntAct) [PMID 27185910]; KDM6A (IntAct/DIP/BioGRID) [PMID 22722839, 33640491, 34585037, 35785414]; KHSRP (BioGRID) [PMID 35785414]; KIAA1217 (BioGRID) [PMID 32814769]; KIF15 (BioGRID) [PMID 33277366]; KIF1A (BioGRID/HPRD) [PMID 15604093, 24722188]; KIF4A (IntAct/BioGRID) [PMID 33640491]; KIFAP3 (BioGRID) [PMID 19762545]; KIFC1 (IntAct/BioGRID) [PMID 33640491]; KLF4 (IntAct/BioGRID) [PMID 33640491]; KLF5 (IntAct/BioGRID) [PMID 33640491]; KLK2 (BIND/HPRD) [PMID 15542435]; KLK3 (BIND/IntAct/BioGRID) [PMID 15542435, 16137620, 17426252, 19345326, 25241761]; KMT2A (IntAct/DIP/BioGRID) [PMID 22722839, 33640491]; KMT2C (BioGRID) [PMID 35785414]; KMT2D (IntAct/DIP/BioGRID) [PMID 22722839, 28611094, 32814769, 33640491, 35785414]; KNL1 (IntAct/BioGRID) [PMID 33640491].
AR interacts with KPNA2 (BioGRID) [PMID 32814769]; KPNB1 (IntAct) [PMID 18687691]; KRT18 (BioGRID) [PMID 32814769]; KRT3 (BioGRID) [PMID 32814769]; KRT8 (BioGRID) [PMID 32814769]; LARP1 (BioGRID) [PMID 32814769]; LATS2 (BioGRID) [PMID 15131260]; LCK (IntAct/BioGRID) [PMID 24728074]; LCOR (BioGRID) [PMID 21856747]; LDB1 (IntAct/BioGRID) [PMID 33640491]; LDHA (BioGRID) [PMID 32814769]; LENG1 (BIND) [PMID 16137620]; LENG8 (BIND/IntAct/BioGRID) [PMID 16137620, 33640491]; LENG9 (BIND) [PMID 16137620]; LIG1 (BIND) [PMID 16137620]; LIG3 (BioGRID) [PMID 35785414]; LIMCH1 (BioGRID) [PMID 32814769]; LIN54 (IntAct/BioGRID) [PMID 33640491]; LIN9 (IntAct/BioGRID) [PMID 33640491]; LMNB1 (BioGRID) [PMID 32814769]; LMNB2 (BIND) [PMID 16137620]; LRRC58 (BioGRID) [PMID 32814769]; LUC7L3 (BioGRID) [PMID 35785414]; LYN (IntAct/BioGRID) [PMID 24728074]; MACROH2A1 (BioGRID) [PMID 32814769].
AR interacts with MAGEA11 (BioGRID) [PMID 15684378, 18212060, 19372581, 19828458, 21730049, 23172223 and 1 more]; MAGEA2 (BioGRID) [PMID 32814769]; MAGEA2B (BioGRID) [PMID 32814769]; MAGED1 (BioGRID) [PMID 32814769]; MAK (IntAct) [PMID 16951154]; MAML1 (IntAct/BioGRID) [PMID 33640491]; MAOA (BioGRID) [PMID 32814769]; MAPK1 (BioGRID/HPRD) [PMID 9725910, 10318905]; MATK (IntAct/BioGRID) [PMID 24728074]; MATR3 (BioGRID) [PMID 35785414]; MBD2 (IntAct/BioGRID) [PMID 33640491]; MCM2 (BioGRID) [PMID 32814769]; MCM3 (BioGRID) [PMID 35785414]; MCM5 (BioGRID) [PMID 35785414]; MCM7 (BioGRID) [PMID 32814769, 35785414]; MCRS1 (BioGRID) [PMID 33640491]; MDC1 (BioGRID) [PMID 33640491]; MDM2 (IntAct/DIP/BioGRID/HPRD) [PMID 12145204, 15640443, 17974989, 18332867, 21157430, 23132866 and 11 more]; MDN1 (BioGRID) [PMID 19762545]; ME1 (BioGRID) [PMID 32814769]; MED1 (IntAct/BioGRID/HPRD) [PMID 12218053, 33640491]; MED10 (BioGRID) [PMID 33640491]; MED12 (IntAct/BioGRID) [PMID 33640491, 35785414]; MED12L (BioGRID) [PMID 19762545]; MED13 (IntAct/BioGRID) [PMID 33640491].
AR interacts with MED13L (IntAct/BioGRID) [PMID 33640491]; MED14 (IntAct/BioGRID/HPRD) [PMID 12218053, 33640491]; MED15 (IntAct/BioGRID) [PMID 33640491]; MED16 (BioGRID) [PMID 33640491]; MED17 (IntAct/BioGRID) [PMID 33640491]; MED18 (IntAct/BioGRID) [PMID 33640491]; MED20 (BioGRID) [PMID 33640491]; MED21 (BioGRID) [PMID 33640491]; MED22 (IntAct/BioGRID) [PMID 33640491]; MED23 (BioGRID) [PMID 35785414]; MED24 (BioGRID) [PMID 19762545, 33640491]; MED27 (BioGRID) [PMID 33640491]; MED4 (IntAct/BioGRID) [PMID 33640491]; MED6 (IntAct/BioGRID) [PMID 33640491]; MED8 (IntAct/BioGRID) [PMID 33640491]; MEF2A (IntAct/BioGRID) [PMID 33640491]; MEF2D (IntAct/BioGRID) [PMID 33640491]; MEPCE (IntAct/BioGRID) [PMID 33640491]; METTL13 (BioGRID) [PMID 32814769]; MGA (IntAct/BioGRID) [PMID 33640491]; MID1 (BioGRID) [PMID 24913494]; MIDEAS (IntAct/BioGRID) [PMID 33640491, 35785414]; MLF2 (BioGRID) [PMID 32814769]; MLH3 (BioGRID) [PMID 19762545]; MME (BioGRID) [PMID 32814769].
AR interacts with MMS19 (BioGRID) [PMID 32814769]; MORC3 (BioGRID) [PMID 35785414]; MORC4 (IntAct/BioGRID) [PMID 33640491]; MRE11 (BioGRID) [PMID 35785414]; MRPS9 (IntAct/BioGRID) [PMID 33640491]; MTA1 (BioGRID) [PMID 35785414]; MTA3 (BioGRID) [PMID 33640491]; MTAP (BioGRID) [PMID 34585037]; MTARC1 (BioGRID) [PMID 32814769]; MTREX (BioGRID) [PMID 35785414]; MYADM (BIND) [PMID 16137620]; MYBBP1A (BioGRID/HPRD) [PMID 11779876, 35785414]; MYCBP2 (BioGRID) [PMID 32814769]; MYCN (IntAct) [PMID 27728805]; MYEF2 (BioGRID) [PMID 35785414]; MYH10 (BioGRID) [PMID 32814769]; MYH14 (BioGRID) [PMID 32814769]; MYL12B (BioGRID) [PMID 32814769]; MYL6 (BioGRID) [PMID 32814769]; MYLIP (BioGRID) [PMID 29707137]; MYO18A (BioGRID) [PMID 32814769]; MYO1B (BioGRID) [PMID 32814769]; MYO1C (BioGRID) [PMID 32814769]; MYO1D (BioGRID) [PMID 32814769]; MYO5A (BioGRID) [PMID 32814769].